microRNA set: GO0007265 ras protein signal transduction
Species: Mus musculus
Database: miEAA, miRWalk GO mature

microRNAs (25):
mmu-miR-340-5p, mmu-miR-541-5p, mmu-miR-34b-5p, mmu-miR-324-3p, mmu-miR-30e-5p, mmu-miR-7b-5p, mmu-miR-17-5p, mmu-miR-425-5p, mmu-miR-9-5p, mmu-miR-26a-5p, mmu-miR-301b-3p, mmu-miR-24-3p, mmu-miR-223-3p, mmu-miR-758-3p, mmu-miR-149-5p, mmu-mir-137, mmu-miR-297a-5p, mmu-miR-15a-5p, mmu-let-7b-5p, mmu-miR-137-3p, mmu-miR-103-3p, mmu-miR-181a-5p, mmu-miR-124-3p, mmu-miR-362-5p, mmu-miR-128-3p
